Organism: Homo sapiens
Source: Harmonizome dataset HPO Gene-Disease Associations
Set type: phenotype
Association: gene-phenotype associations by mapping disease genes to disease phenotypes
Measurement: association by data aggregation

Genes (35):
ATP7A, TCIRG1, DNMT1, BTK, ANO5, MPV17, SPTLC1, NTRK1, HBB, MTAP, HPGD, CYBB, NCF1, TCF3, CD79A, SPTLC2, CLCN7, RETREG1, CD79B, BLNK, IFNGR1, CTSK, BRAF, CCT5, IGHM,
IGLL1, LPIN2, LRRC8A, ATL3, SLCO2A1, PIK3R1, TNFSF11, STAT3, NCF2, CYBA

Gene set: osteomyelitis
A bone inflammation disease that results_from infection located_in bone and located_in bone marrow. (Experimental Factor Ontology, EFO_0003102)
Link: http://compbio.charite.de/hpoweb/showterm?id=HP:0002754
